signaling receptor activator activity
Aspergillus nidulans FGSC A4, Gene Ontology annotations

The function of interacting (directly or indirectly) with receptors such that the proportion of receptors in the active form is increased.

Identifier: GO:0030546
Synonyms: signalling receptor activator activity
Parent terms: is a signaling receptor regulator activity; is a molecular function activator activity
Child terms with annotated genes: receptor ligand activity (1)
Aspect: molecular function
Evidence codes: IEA electronic annotation

Genes annotated directly (1):
- cpcB (guanine nucleotide-binding protein subunit beta): enables, IEA

Further genes annotated to more specific terms (1):
ppgA
